Organism: Homo sapiens
Source: Harmonizome dataset HPO Gene-Disease Associations
Set type: phenotype
Association: gene-phenotype associations by mapping disease genes to disease phenotypes
Measurement: association by data aggregation

Genes (32):
AKT1, ANTXR2, APC, CREB1, DHCR24, FLNA, HRAS, KIT, KLLN, KRAS, KRT17, MEN1, MLH1, MSH2, MSH6, NF1, NF2, PDGFRA, PDGFRB, PIK3CA, PLCD1, PTCH1, PTCH2, PTEN, SDHB,
SDHC, SDHD, SOS1, SPRED1, SUFU, TSC1, TSC2

Gene list: fibrous tissue neoplasm
A connective tissue cancer that has_material_basis_in fibrous connective tissue and characterized by the presence of immature proliferating fibroblasts or undifferentiated anaplastic spindle cells in a storiform pattern. (Human Disease Ontology, DOID_3355)
Link: http://compbio.charite.de/hpoweb/showterm?id=HP:0012316
